# GAS2L1

Organism: Homo sapiens
Source: miEAA, NPInter mature

microRNAs (4):
hsa-miR-3195, hsa-miR-147b-3p, hsa-miR-877-3p, hsa-miR-1909-3p
